Organism: Homo sapiens
Source: ChEA3, ARCHS4 co-expression library
Content: the 300 genes whose expression follows the factor's most closely across public RNA-seq samples

Co-expressed genes (300):
OR2X1P, IGHV3-29, TP53INP1, SBNO1, TAS2R20, CUL4A, EIF1P6, IQCF3, TIGD1, IGHV3-32, AKR1B15, HERC2P10, EFCAB6, ZNF429, ZNF649, SIM2, LRRC59, ASPA, U2AF2, ARID2, APH1A, LHFPL5, CFAP69, EPPIN, ERI1,
PRPF19, CCDC169, TRAF7, HDGF, SZRD1, NACC1, MKLN1, CENPB, RAB35, BAG6, INTU, FOXL2NB, ATXN7L3, MTA2, GANAB, SPATA6L, HNRNPL, CFAP221, CCDC90B, CCDC122, UPF1, PRKCSH, ZSCAN30, CEP97, NELFB,
CLNK, OLA1P3, POTEH, ZNF776, FBXO15, ZDHHC15, TPH2, TRPM8, GALR1, ZNF471, NXNL2, AGO4, CAPNS1, PKM, GNB1, MOGS, TAOK2, ISY1-RAB43, SDF4, PCDHGA8, ARHGDIA, CCDC171, RGPD5, EIF5A, MEIOC,
HTN1, MGAT4B, RRN3P1, TRAJ14, ARF3, EIF4G1, PPP5D1P, BCL11A, ANKRD10, CYP46A1, N4BP2L2, AKT1, ZNF37BP, PKD1L2, OGA, ZNF814, ACTN4, YKT6, RAB1B, P4HB, NOP9, NFE2L1, NOMO2, CHMP4B, GLIPR1L2,
HNRNPUL1, ACOT11, KLK2, RAB5C, LASP1, WDR1, CLUH, PRDM5, ARHGEF38, CCDC144A, KIR3DX1, AP4S1, ERF, ZNF562, DNAJC5, PPP1R9B, SEC61A1, NFRKB, CHRM5, TPM3P9, GTF2IP7, RANBP17, FBXO3, ZNF713, HNRNPUL2-BSCL2,
ASB3, AP1S1, ZNF799, PPP6R1, ZNF761, KCNV1, ARIH1, FGF13, TRIM28, YBX1, ABCA9, RPAP2, TCF23, DELEC1, PATE4, EEF2, CTDNEP1, FAM228B, PAAF1, RNF139, PES1, ZNF774, GTF2IRD2, ADAM32, ZNF605,
USP5, HTRA4, EIF4H, DNAL1, ZNF92, H4C10P, MTCO2P27, LAMP1, ZNF233, SEPTIN14, GIPC1, TPD52L2, FAM106A, KDM5C, FBXL19, LINC02210, POU5F2, TRIM73, INPPL1, HCAR1, CLN5, SLC22A25, TEX9, RAD23B, ZNF677,
ZNF519, SBF1, MAZ, TMED9, ZNF598, INTS1, NPAP1, FRK, LMNB2, SCAF1, UBE2Q1, ZNF286A, PRRC2A, MINK1, FLII, SLC14A2, TMEM213, IRAK1, ZNF891, VARS1, ZNF486, TMEM105, TEX35, ZNF667, PCDHA4,
PTGR2, PPIP5K2, ZNF442, GGNBP1, CCDC30, ZNF385C, PRDM7, HOMER2, CERS2, LDHAL6CP, SLC27A4, AMD1P4, MCF2L2, FAM168B, PRKACA, IGHVII-31-1, SACK1F, ZNF793, TMEM212, ANKRD52, TKT, SCRIB, FAM227A, NUCB1, FAM221A,
ZNF431, SLC30A2, ABHD1, INCENP, NIBAN2, SCART1, ANKRD20A19P, IGFL4, SEPTIN9, ATP1A1, GADL1, GPR137C, INO80C, ZNF787, SDR16C6P, CYP4F8, GRINA, CATSPERG, SLC4A2, PINLYP, ZDHHC5, FAM120A, MPV17L, ERG, WTIP,
NPAP1P3, PIGK, KIAA2012, SND1, ASB18, SLC39A7, DNAH10OS, ATAD3A, CYP27C1, HDAC1, FSIP2, INSL6, ZNF626, POTEC, CCDC125, CALR, SFXN2, LRIG2, SHPRH, PTPA, AKAP9, SURF4, BMS1P1, ZNF850, BLTP2,
SLFN12L, BSG, SENP3, TLE5, DYNAP, ANKRD36, RNFT2, ZFP14, HIRA, PLEKHH2, MYH9, STK33, PFN1, DCAF15, PDCD6IPP2, F2RL3, TCTN2, PBX2, TRAPPC3L, SH3BP5L, CABP4, SH2D6, OR6R2P, MDM4, ZNF37A

Transcription factor: ZNF577 (zinc finger protein 577)
